GO term: lactosylceramide 1,3-N-acetyl-beta-D-glucosaminyltransferase activity
Species: Rattus norvegicus
Database: Gene Ontology annotations
Description: Catalysis of the reaction: a beta-D-Gal-(1->4)-beta-D-Glc-(1<->1)-Cer(d18:1(4E)) + UDP-N-acetyl-alpha-D-glucosamine = a beta-D-GlcNAc-(1->3)-beta-D-Gal-(1->4)-beta-D-Glc-(1<->1)-Cer(d18:1(4E)) + H+ + UDP.
Identifier: GO:0047256
Parent terms: is a acetylglucosaminyltransferase activity
Aspect: molecular function
Evidence codes: IEA electronic annotation; ISO sequence orthology; ISS sequence or structural similarity

Genes annotated directly (1):
- B3gnt5 (UDP-GlcNAc:betaGal beta-1,3-N-acetylglucosaminyltransferase 5): enables, IEA; ISS; ISO
